Organism: Homo sapiens
Source: Probes & Drugs

Targets (11):
- NUAK1 (NUAK family kinase 1): biochemical pActivity 8.52
- MARK4 (microtubule affinity regulating kinase 4): biochemical pActivity 8.7
- SIK2 (salt inducible kinase 2): biochemical pActivity 7.92; cellular pActivity 7.92
- MELK (maternal embryonic leucine zipper kinase): biochemical pActivity 7.23
- PRKAA2 (protein kinase AMP-activated catalytic subunit alpha 2): biochemical pActivity 8.0
- SIK1 (salt inducible kinase 1): biochemical pActivity 6.96; cellular pActivity 6.96
- MARK2 (microtubule affinity regulating kinase 2): biochemical pActivity 8.7
- MARK1 (microtubule affinity regulating kinase 1): biochemical pActivity 8.7
- PRKAA1 (protein kinase AMP-activated catalytic subunit alpha 1): biochemical pActivity 8.0
- MARK3 (microtubule affinity regulating kinase 3): biochemical pActivity 8.52
- SIK3 (SIK family kinase 3): biochemical pActivity 7.37; cellular pActivity 7.37

Compound: MRT199665
